GO term: ubiquitin ligase complex
Species: Candida albicans SC5314
Database: Gene Ontology annotations
Description: A protein complex that includes a ubiquitin-protein ligase and enables ubiquitin protein ligase activity. The complex also contains other proteins that may confer substrate specificity on the complex.
Identifier: GO:0000151
Parent terms: is a intracellular protein-containing complex; is a transferase complex
Child terms with annotated genes: nuclear ubiquitin ligase complex (23); cullin-RING ubiquitin ligase complex (39); HULC complex (2); GID complex (4); Dsc E3 ubiquitin ligase complex (4); Rad6-Rad18 complex (1)
Aspect: cellular component
Evidence codes: IBA biological aspect of ancestor; IEA electronic annotation

Genes annotated directly (3):
- CAALFM_C304970CA (ubiquitin-ubiquitin ligase): part of, IEA
- CAALFM_C701040CA (uncharacterized protein): part of, IEA; IBA
- CAALFM_CR09990WA (uncharacterized protein): part of, IEA

Genes annotated directly: part of, IBA (15):
CAALFM_C600260WA CAALFM_C304790WA CAALFM_C402960WA CAALFM_C401560CA BUL4 BUL1 CAALFM_C100540CA CAALFM_C206120CA UBR1 CAALFM_C306800CA MOH1 CAALFM_C404750WA CAALFM_C100530CA CAALFM_C302410CA CAALFM_C114170WA

Further genes annotated to more specific terms (52):
- AMN1 (Amn1p)
- APC1 (anaphase promoting complex subunit 1)
- BRE1 (E3 ubiquitin-protein ligase)
- CAALFM_C104560WA (ubiquitin-protein ligase)
- CAALFM_C104960CA (SCF ubiquitin ligase complex subunit)
- CAALFM_C106200WA (uncharacterized protein)
- CAALFM_C107220WA (uncharacterized protein)
- CAALFM_C107850CA (anaphase promoting complex subunit)
- CAALFM_C205350CA (uncharacterized protein)
- CAALFM_C300380CA (DNA-binding SCF ubiquitin ligase subunit)
- CAALFM_C300940WA (ubiquitin-protein ligase)
- CAALFM_C302770CA (uncharacterized protein)
- CAALFM_C304870WA (uncharacterized protein)
- CAALFM_C305850WA (glucose-induced degradation complex subunit)
- CAALFM_C306810WA (anaphase promoting complex subunit 2)
- CAALFM_C401470WA (SCF ubiquitin ligase complex subunit)
- CAALFM_C405220CA (anaphase promoting complex subunit 5)
- CAALFM_C405340WA (anaphase promoting complex subunit)
- CAALFM_C500060CA (anaphase promoting complex subunit 4)
- CAALFM_C501530CA (uncharacterized protein)
- CAALFM_C502450WA (glucose-induced degradation complex subunit)
- CAALFM_C602300CA (uncharacterized protein)
- CAALFM_C604470CA (ubiquitin-protein ligase)
- CAALFM_C703140WA (uncharacterized protein)
- CAALFM_C703240WA (glucose-induced degradation complex subunit)
- CAALFM_CR00370WA (cullin)
- CAALFM_CR03560WA (uncharacterized protein)
- CAALFM_CR05460WA (uncharacterized protein)
- CAALFM_CR10610CA (anaphase promoting complex subunit 11)
- CDC20 (ubiquitin-protein transferase activating protein)
- CDC23 (anaphase promoting complex subunit)
- CDC27 (anaphase promoting complex subunit)
- CDC4 (SCF ubiquitin ligase complex subunit)
- CDC53 (cullin)
- CDH1 (Cdh1p)
- CKS1 (cyclin-dependent protein kinase regulatory subunit)
- CTA6 (Cta6p)
- ESC4 (Esc4p)
- FGR51 (Fgr51p)
- GRR1 (SCF ubiquitin ligase complex subunit)
- HEX3 (SUMO-targeted ubiquitin ligase complex subunit)
- HRT1 (SCF ubiquitin ligase complex subunit)
- NOT4 (CCR4-NOT core ubiquitin-protein ligase subunit)
- RAD18 (E3 ubiquitin-protein ligase)
- RAD6 (E2 ubiquitin-conjugating protein)
- RAD7 (UV-damaged DNA-binding protein)
- RTT101 (cullin)
- RUB1 (NEDD8 family protein)
- SKP1 (SCF ubiquitin ligase subunit)
- TIP120 (Tip120p)
- TUP1 (chromatin-silencing transcriptional regulator)
- UBC4 (E2 ubiquitin-conjugating protein)
